# ABarapapp

Organism: Caenorhabditis elegans
Source: Alliance of Genome Resources curated wild-type expression

embryonic cell

Genes expressed here (3):
- egl-18 (Putative transcription factor egl-18): (Nematoda Life Stage, in situ reporter) PMID:11532911
- elt-6 (Transcription factor elt-6): (Nematoda Life Stage, in situ reporter) PMID:11532911
- hlh-2 (Helix-loop-helix protein hlh-2): (Nematoda Life Stage, immunohistochemistry) PMID:9187144

Identifier: WBbt:0006147
Parent terms: is a embryonic cell
